# PMC7818425 F6

Organism: Homo sapiens
Source: Enrichr library PFOCR Pathways 2023
Set type: genes read from a pathway figure of a published paper
Resource: https://pfocr.wikipathways.org/

Genes (11):
- PHTF1 (putative homeodomain transcription factor 1)
- CTSH (cathepsin H)
- TAB2 (TGF-beta activated kinase 1 (MAP3K7) binding protein 2)
- IL7R (interleukin 7 receptor)
- ERBB3 (erb-b2 receptor tyrosine kinase 3)
- SKAP2 (src kinase associated phosphoprotein 2)
- GLIS3 (GLIS family zinc finger 3)
- IL10 (interleukin 10)
- IL2RA (interleukin 2 receptor subunit alpha)
- CTLA4 (cytotoxic T-lymphocyte associated protein 4)
- PTPN22 (protein tyrosine phosphatase non-receptor type 22)

Study: PMC7818425
